Set: igfbp1
Species: Homo sapiens
Database: Harmonizome dataset GeneRIF Biological Term Annotations
Description: insulin-like growth factor binding protein 1. This gene is a member of the insulin-like growth factor binding protein (IGFBP) family and encodes a protein with an IGFBP domain and a thyroglobulin type-I domain. The protein binds both insulin-like growth factors (IGFs) I and II and circulates in the plasma. Binding of this protein prolongs the half-life of the IGFs and alters their interaction with cell surface receptors. [provided by RefSeq, Jul 2008] (NCBI Entrez Gene Database, 3484)
Set type: biological term
Association: gene-biological term associations from literature-supported statements describing functions of genes
Measurement: association by literature curation

Genes (40):
ADIPOQ, AKT1, ALB, ALPL, ATF4, AVP, CEBPB, FOXO1, FSTL3, GH1, GHR, HOXA10, IGF1, IGF1R, IGF2, IGF2BP1, IGF2R, IGFBP1, IGFBP2, IGFBP3, IGFBP5, IGFBP7, INS, INSR, IRS1,
IRS2, IRS4, LEP, MMP3, MMP9, PAEP, PIK3CA, PRL, RXFP1, SHBG, SMAD4, SOD2, TEAD4, TGFB1, TTR
